Transcription factor: THAP1 (THAP domain containing 1)
Species: Homo sapiens
Database: ChEA3 tissue library, ovary
Content: genes co-expressed with the factor in samples of this tissue

Co-expressed genes (300):
GOLGA7, MRPS10, DERL2, SUMO1, VPS26A, DNAJC8, MRPL44, UBE2V2, PEX3, NOP10, CGRRF1, EIF2S1, VDAC3, VTA1, MDH1, SLC35A1, UBE2N, SHLD3, HDDC2, NANP, TIMM17A, CIAPIN1, ATP6V1D, RBM18, RAB5A,
TIMM23, PSMB1, CEP20, PAK1IP1, SFT2D1, VPS35, SARNP, NDUFAF4, RAB18, SLC25A17, C14orf119, DPH3, TCTN3, COQ10B, CAPZA1, GNG5, ABITRAM, TSN, RPP40, SF3B6, HIKESHI, GHITM, NHEJ1, COX7A2, SRSF3,
DAD1, POLR2K, TXNDC9, RTCB, AAGAB, PFDN1, FKBPL, GSKIP, C2orf76, TIMCC, COMMD8, PPIL1, LSM6, RAMAC, DDX47, RBX1, ANXA7, NIP7, NAA20, NGDN, LAMTOR3, NDUFA12, UBE2B, DENR, DCPH1,
HIGD1A, ILF2, SLC71A1, SNW1, NDUFV2, CALM2, COMMD3, SKP1, OGFOD1, AK6, TMEM14A, HNRNPH2, GNG10, ATP5MK, MRPS7, LSM1, COPS4, TMEM43, PSMB5, GEMIN7, POMP, CKLF, MYL12B, GPN1, TFB2M,
NRBF2, PSMA1, LMAN2L, PRDX3, CLDND1, CDC123, NDUFV2P1, VDAC2, RABIF, PSMD10, GLRX3, CNOT9, MRPL47, ARPC3, ANKRD40, GABARAPL2, C1D, MAPRE1, LYSET, MTHFS, RP11-500M8.7, EEF1E1, C1GALT1C1, PSMB6, PAIP2,
DYNLL1, RNASEH1, GPN3, ATP6V1G1, ORC3, PDZD11, ZNF410, ARL8B, SNRPC, FASTKD5, RPF2, RPP30, VPS29, SNX6, SEC23B, SBDS, SMIM30, STT3A, TRIAP1, MOSPD1, DGUOK, EIF3I, TM2D2, RAN, TMA16,
LSM12, TMEM242, CD58, CLIC1, IFT52, ATP5PO, SPCS2, SBDSP1, ATP6V0E1, KGD4, SEC22B, ABT1, IER3IP1, COA3, TAF9, ASNSD1, AL022067.1, CRIPT, NECAP1, TRIP4, COX7A2L, SSBP1, CAP1, BRIX1, MRPL22,
SAP18, UFSP2, PSMA2, H3-3B, DUSP14, STRAP, ABRACL, SRP9, PCMT1, TCEAL1, PDHB, CDC42, MOB4, RP11-453E17.3, RAB11A, MKRN2, TMBIM6, ING3, TMEM60, RSL1D1, DCAF13, MRPL33, ACTR10, RPL26L1, UBE2V1,
RTN4IP1, WARS2, RABL3, COMMD6, POLR2C, DLD, MRPL50, ORMDL2, SET, SETD9, CNBP, BRK1, MRPL49, TXNDC12, ORMDL1, CDC23, ECHDC1, GLO1, NOP58, SDHAF2, MRPL39, TPRKB, MRPS18C, RALB, CHP1,
PRELID3B, SRPRB, PSMA4, METTL18, MRPL32, USP10, PDCL3, C11orf98, MORF4L1, FASTKD2, RABGEF1, C16orf46, NOP16, UBE2D3, HSBP1, API5, IMMT, ZMPSTE24, TAF13, POLR1F, PPIL4, TMEM267, NDUFB3, POLR3F, MRPL51,
ALKBH1, SRP72, IKZF5, PTS, SNAPIN, AP3M1, RP11-762I7.5, CHCHD4, DYNLT1, MAPK1IP1L, NIFK, TTC4, CNIH1, DAXX, M6PR, ARL1, RBM22, DPM1, REEP5, NDUFB8, INTS14, ERCC3, TMEM258, ATG5, PSMG2,
UCHL3, PSMB7, PSMB3, TOMM6, TOMM5, PAFAH1B2, TMX2, TMEM208, LTV1, HSP90AB1, BTF3L4P2, ANKRD49, ATP5MJ, YWHAE, DAP3, LSM5, MAGOHB, SFR1, ACTL6A, BZW1, SRP19, TMEM50A, CSTF2, ARPC2, HNRNPF
